Organism: Arabidopsis thaliana
Source: miEAA, GO Annotations indirect mature

microRNAs (1):
ath-miR159a

microRNA set: pollen tube growth (GO:0009860)
